Kinase: NEK6 (NIMA related kinase 6)
Organism: Homo sapiens
Source: PTMsigDB
Category: kinase substrate sites from in vitro kinase-to-phosphosite screens

Substrates and sites (164):
- AARS1: T164
- ABCF1: S287
- ACTB: S365; T203
- ACTN4: S507
- AIP: S53
- ALDOA: T119
- ALDOC: S36
- ANKRD17: S156
- ANXA1: S173
- ANXA2: S164; T163
- APEH: S185
- ARCN1: S165
- ARFGAP2: S261
- ARFGAP3: S409; S411
- ARFGEF2: S700; T691
- ASS1: S131
- ATXN2L: S273
- ATXN3: S260
- BABAM1: S66
- BAG2: S31
- C11orf58: S87
- C1QBP: S213
- CALU: S69
- CARS1 (cysteinyl-tRNA synthetase 1): S388; S117
- CCAR1: S1075
- CCT3: S420
- CCT4: S202
- CDC16: S492
- CEP170: S551
- CEP44: S161
- CIAPIN1: S294
- CKB (creatine kinase B): S337
- CLNS1A: S193
- CLTA: S123
- CLTC: S886; S1222
- CPS1: S537
- CTNNA1: S668
- CTTN: S432; S135
- CYCS: S48
- DNAAF2: S725
- DYNLRB1 (dynein light chain roadblock-type 1): T67
- EIF3D: S256
- EIF3G: S189; T206
- EIF4A1: S300
- ENO1: S310; T100
- ERC1: S800
- ESYT1: S1086
- EXOSC9: S203
- FERMT2: S666
- FSCN1: T239
- FTSJ3: S688
- FUBP1: T51
- GAPDH: S148; T153
- GLYR1 (glyoxylate reductase 1 homolog): S459
- GPS1: S481
- GSPT1: S62
- HK1: S325
- HNRNPA2B1: S318; S324
- HNRNPF (heterogeneous nuclear ribonucleoprotein F): S107
- HNRNPM: S594; S598
- HNRNPU: T563
- HNRNPUL1: T393
- HSP90AA1 (heat shock protein 90 alpha family class A member 1): S476
- HSP90AB1: S164
- HSP90B1: S447
- HSPA4L: S586
- HSPA8: S329
- HSPA9: S200
- HSPD1: S67
- INF2: S1188; S367
- IQGAP1: S482
- KIF13A: S1705
- KPNA2: S88
- KRT18: S323; S399
- LAP3 (leucine aminopeptidase 3): S163
- LIMCH1: S1291
- LMNA: S525; S295
- LTA4H: S462
- MACF1: S3997
- MASTL: S552
- MATR3: T239
- MYH9: T1313; T1151; T1155
- MYL6B (myosin light chain 6B): T101
- NACA: S191; S132
- NEK6: S206
- NEK9: S868
- NME1: T7
- NR3C1: S99
- NT5C3A (5'-nucleotidase, cytosolic IIIA): S227
- NUDCD2 (NudC domain containing 2): S137; S142
- NUMA1: S1149
- NUP93: S72
- OGA: S848
- P4HB: S88
- PARK7: S57
- PDCD4 (programmed cell death 4): S49
- PDCD5: S51
- PDIA6 (protein disulfide isomerase family A member 6): S227
- PEX19: S109; S111
- PEX5: S167
- PGM1: S134
- PHGDH: S14
- PIK3C2A (phosphatidylinositol-4-phosphate 3-kinase catalytic subunit type 2 alpha): S59
- PKM: S77; S287
- PLEC: S4453
- PPA2: S313
- PPFIBP1: S483
- PPM1G (protein phosphatase, Mg2+/Mn2+ dependent 1G): S363
- PPP2R5D: S566
- PRDX1: S126; T18
- PRDX4: S73
- PRKDC: S3363; T2647; T2649
- PSMD4: T264
- PTGES3: S118
- PYM1: T121
- RAB23 (RAB23, member RAS oncogene family): S186
- RAB3GAP2: S455
- RAN: S150
- RANBP2: S1613
- RBM14: S620
- ROCK2: S930
- RPAP2: S433
- RPL27A: S106
- RPL5: S230
- RPS28: S4
- RPS6: S6; T10
- RPS7: S4
- SAFB2: S194
- SEPTIN6: S408
- SERPINH1: S149
- SETD3: S513
- SHMT2: S396
- SLC3A2: S296
- SMARCA4: S1349
- SND1: S909; S126
- SNX9 (sorting nexin 9): S116
- SPAG5: S716
- SPAG9: S801; T404; T191
- SPTAN1: S1530
- SRP72: S463
- SRRT: T668
- STIP1: S460
- TARDBP: S176
- TFG: S8
- TIMM13: S12
- TIMM8A: S94
- TKT: S190; S439
- TMX1: S228
- TOP1: S10; S21
- TPI1: S97
- TPR: S1185
- TRIM33: S949
- TUBB4B: T55
- TWF1: S142
- UBR7: S263
- UCHL3: S126
- VAPB: S156; S159; S160
- VDAC2: S232
- WASHC2A (WASH complex subunit 2A): S550
- XRCC6: S6
- YAP1: S351
- YIPF5: S45
- ZMYM4: S242
- ZNF281: S742
